positive regulation of transcription by RNA polymerase II
Saccharomyces cerevisiae S288C, Gene Ontology annotations

Any process that activates or increases the frequency, rate or extent of transcription from an RNA polymerase II promoter.

Identifier: GO:0045944
Synonyms: activation of transcription from RNA polymerase II promoter; positive regulation of transcription from Pol II promoter; positive regulation of transcription from RNA polymerase II promoter; stimulation of transcription from RNA polymerase II promoter; up regulation of transcription from RNA polymerase II promoter; up-regulation of transcription from RNA polymerase II promoter
Parent terms: is a regulation of transcription by RNA polymerase II; is a positive regulation of DNA-templated transcription
Regulates: positively regulates transcription by RNA polymerase II
Child terms with annotated genes: carbon catabolite activation of transcription from RNA polymerase II promoter (3); positive regulation of transcription elongation by RNA polymerase II (68); positive regulation of transcription initiation by RNA polymerase II (38); positive regulation of ribosomal protein gene transcription by RNA polymerase II (10); positive regulation of pseudohyphal growth by positive regulation of transcription from RNA polymerase II promoter (1)
Aspect: biological process
Evidence codes: HMP high-throughput mutant phenotype; IBA biological aspect of ancestor; IDA direct assay; IEA electronic annotation; IGI genetic interaction; IMP mutant phenotype; IPI physical interaction; ISS sequence or structural similarity; NAS non-traceable author statement

Genes annotated directly (249):
- TAF10: involved in, IDA PMID:12138208
- ZNF1: involved in, IMP (part of cellular response to ethanol) PMID:25673751
- MET32: involved in, NAS PMID:22438580; IMP PMID:22696683
- HOS3: involved in, IMP PMID:17706600
- TOA1 (transcription initiation factor IIA large subunit): involved in, IDA PMID:1546313
- TAF6: involved in, IDA PMID:12138208
- PHO4: involved in, IMP (part of cellular response to phosphate starvation; has input PHO5) PMID:3139496; IGI with PHO3 (part of cellular response to phosphate starvation; has input PHO5) PMID:3915785; IMP (part of cellular response to phosphate starvation; has input PHO5) PMID:4616940
- ZAP1: involved in, IMP (part of cellular response to zinc ion starvation; has input FET4) PMID:12095998; IDA (part of cellular response to zinc ion starvation; has input PAH1) PMID:22128164
- THP1 (Thp1p): involved in, NAS PMID:31513326
- ISW1: involved in, IMP PMID:16468993; IBA; IEA
- NRS1: involved in, IMP (part of cellular response to nitrogen starvation; has input HCM1; has input RNR1; has input PCL1; has input CLN2) PMID:35239649
- SWI3: involved in, IMP PMID:1339306; IMP PMID:3542227
- AFT2: involved in, IDA PMID:11448968; IGI with AFT1 (part of cellular response to iron ion starvation) PMID:16024809; IMP (has input DDL1) PMID:27402848; IEA
- CRF1: involved in, IMP PMID:38639144
- ADR1 (DNA-binding transcription factor ADR1): involved in, IMP (positively regulates ethanol catabolic process) PMID:10608811; IMP PMID:11431484; IMP PMID:12748191; IMP (happens during cellular response to oleic acid) PMID:1355328; 5 more
- SNF12 (Snf12p): involved in, IMP (part of cellular response to amino acid starvation) PMID:10549298; IGI with YAP1 PMID:8804308; IGI with GAL4 PMID:8804308; IMP PMID:8816487
- HAL1: involved in, IMP PMID:1505513
- ROX3 (Rox3p): involved in, IMP PMID:16452140
- ERT1: involved in, IGI with SIP4 (part of positive regulation of gluconeogenesis) PMID:25123508
- HAP4: involved in, IMP (part of regulation of cellular respiration) PMID:2676721
- MED1: involved in, IMP PMID:9892641; IEA
- TAF7: involved in, IDA PMID:12138208
- THI2: involved in, IDA PMID:19013460; IEA
- CTK2: involved in, NAS PMID:15047695; IBA
- SNF6: involved in, IMP PMID:1339306; IGI with SNF5 PMID:1901413; IGI with SNF2 PMID:1901413
- GLC7: involved in, NAS PMID:15601868
- SGF29: involved in, IMP PMID:21685874
- HOT1: involved in, IGI with MSN4 (part of cellular response to osmotic stress) PMID:10409737; IGI with MSN2 (part of cellular response to osmotic stress) PMID:10409737; IGI with MSN1 (part of cellular response to osmotic stress) PMID:10409737; IMP PMID:10409737; 6 more
- SWI4: involved in, IMP (part of cellular response to heat) PMID:20641022; IMP (part of G1/S transition of mitotic cell cycle) PMID:2649246; IMP (part of G1/S transition of mitotic cell cycle) PMID:3542227; IBA
- GAT4: involved in, IDA (part of cellular response to zinc ion starvation; has input ZRT1) PMID:10392447
- MSN1: involved in, IGI with HOT1 (part of cellular hyperosmotic salinity response) PMID:10409737; IMP (part of cellular response to heat) PMID:10409737; IMP (part of cellular hyperosmotic salinity response) PMID:10409737; IMP (part of cellular response to methylglyoxal) PMID:15773992; 4 more
- SPT23: involved in, IMP PMID:11557770; IGI with MGA2 (part of positive regulation of unsaturated fatty acid biosynthetic process) PMID:9927444; IEA
- PDC2: involved in, IDA PMID:19013460; IMP PMID:8264540
- CTK3: involved in, NAS PMID:15047695; IBA
- SUS1 (Sus1p): involved in, IMP PMID:14718168; NAS PMID:31513326
- ARG80: involved in, NAS PMID:10632874; IMP (has input CAR1) PMID:8212891; IEA; IBA
- TAF8: involved in, IDA PMID:12138208
- RLM1: involved in, IDA PMID:12410835; IMP (part of cellular response to stress) PMID:12410835; IDA (part of cellular response to stress) PMID:15116342; IMP (part of cellular response to heat; has input SED1) PMID:20398213; 4 more
- SSN3: involved in, IMP (happens during cellular response to D-galactose) PMID:15601835
- RDS2: involved in, IMP PMID:11943786; IMP (part of positive regulation of gluconeogenesis) PMID:17875938
- DEP1: involved in, IMP (part of cellular response to heat) PMID:20398213; IMP (part of cellular response to heat; has input CTT1) PMID:20398213; IMP (part of cellular response to heat; has input ALD3) PMID:20398213; IMP (part of positive regulation of inositol biosynthetic process) PMID:8056324; 2 more
- SRB6: involved in, IDA PMID:8187178
- HCM1: involved in, IDA PMID:8441413
- HAP5: involved in, IMP PMID:12614847
- HAA1: involved in, IDA PMID:11504737; IMP PMID:11504737; IMP (part of cellular response to stress) PMID:16176797; IMP (part of cellular response to acidic pH; has input SPI1) PMID:16980434; 3 more
- FLO8: involved in, IMP (part of positive regulation of pseudohyphal growth) PMID:10064592; IMP (part of positive regulation of invasive growth in response to glucose limitation) PMID:10373537; IMP (part of positive regulation of pseudohyphal growth) PMID:10373537; IMP (part of positive regulation of invasive growth in response to glucose limitation) PMID:10591965; 7 more
- LEU3: involved in, IDA PMID:1439822; IDA PMID:2183176; IMP PMID:2823102
- YRR1: involved in, IDA PMID:11134057
- ACE2 (DNA-binding transcription factor ACE2): involved in, IMP (has input DSE2; has input SCW11; has input BUD9; has input CTS1; has input DSE4) PMID:27190003; IEA
- GCN4: involved in, IDA PMID:1939099; IMP (happens during cellular response to nitrogen compound) PMID:21148207; IMP (part of response to amino acid starvation) PMID:29628310; IMP (part of cellular response to amino acid starvation) PMID:8336737; 1 more
- GON7: involved in, IPI with PCC1 PMID:16874308
- SIN4: involved in, IMP PMID:12558798
- SAP30: involved in, IMP PMID:17210643; IMP (part of cellular response to heat) PMID:20398213; IMP (part of cellular response to heat; has input CTT1) PMID:20398213; IMP (part of cellular response to heat; has input ALD3) PMID:20398213
- MSN4: involved in, IGI with MSN2 (part of cellular response to heat) PMID:10652100; IGI with MSN2 (part of cellular response to hydrogen peroxide) PMID:10652100; IGI with MSN2 (part of cellular response to arsenic-containing substance) PMID:10652100; IGI with MSN2 (part of cellular response to salt) PMID:10652100; 32 more
- MED6: involved in, IDA PMID:9234719; IMP PMID:9234719
- MED11: involved in, IMP PMID:9891034
- PDR3: involved in, IMP (part of cellular response to xenobiotic stimulus; has input PDR5) PMID:8798494; IMP (part of cellular response to xenobiotic stimulus; has input PDR3) PMID:9428726; IMP (part of cellular response to xenobiotic stimulus; has input PDR15) PMID:9428726
- RFX1: involved in, IMP PMID:16107689
- PPR1: involved in, IDA PMID:2204810; IBA; IEA
- DAL82: involved in, IMP (happens during cellular response to nitrogen compound) PMID:10906145; IPI with DAL81 (happens during cellular response to nitrogen compound) PMID:10906145
- SKO1: involved in, IMP (part of cellular response to osmotic stress) PMID:10825197; IGI with HOG1 (part of cellular response to osmotic stress) PMID:11113177; IMP (part of cellular response to osmotic stress) PMID:11113177; IGI with HOG1 (part of cellular response to osmotic stress) PMID:11230135; 3 more
- PLP2: involved in, IMP (part of cellular response to pheromone) PMID:10749875
- ARP7: involved in, IMP PMID:9726966
- SAC3: involved in, NAS PMID:31513326
- RGM1: involved in, IMP PMID:16880382; IMP PMID:1923755
- CUP2: involved in, IMP (part of stress response to copper ion) PMID:29604179; IBA; IEA
- INO4: involved in, IMP (has input FAS1) PMID:1461729; IMP (has input FAS2) PMID:1461729; IDA PMID:8195172; IMP (has input INO1) PMID:8195172; 1 more
- RIM15: involved in, IMP (part of meiotic cell cycle) PMID:9111339
- ROF1: involved in, IBA; ISS PMID:24994900
- FKH2: involved in, IGI with FKH1 (part of G2/M transition of mitotic cell cycle) PMID:10747051; IGI with FKH1 (part of G2/M transition of mitotic cell cycle) PMID:10894548; IMP (part of G2/M transition of mitotic cell cycle) PMID:10899128; IGI with FKH1 (part of G2/M transition of mitotic cell cycle) PMID:10959837; 4 more
- AFT1: involved in, IMP (has input FET4) PMID:12095998; IMP (part of cellular response to iron ion starvation) PMID:12095998; IDA PMID:14739928; IMP (has input RNR1; part of response to iron ion starvation) PMID:32147528; 2 more
- RGR1: involved in, IMP PMID:16452140
- CAM1: involved in, IMP (has input MXR1) PMID:12824466
- PHD1: involved in, IMP PMID:8114741; IBA
- SEM1: involved in, NAS PMID:31513326
- SUB1: involved in, IMP (part of cellular response to pheromone) PMID:26837954
- MET4: acts upstream of or within, IMP (part of cellular response to sulfur starvation; part of macroautophagy) PMID:39138175 | involved in, NAS PMID:22438580; IMP PMID:22696683; NAS PMID:9171357; IDA PMID:9799240
- MET31: involved in, NAS PMID:22438580; IMP PMID:22696683
- SRB4: involved in, IDA PMID:8187178
- RAP1: involved in, IGI with GCR1 (part of regulation of glycolytic process) PMID:15300680; IMP PMID:2010087
- NUP120: involved in, IMP PMID:22110603
- TOA2: involved in, IDA PMID:1546313
- SNF5: involved in, IMP PMID:1339306; IGI with SNF6 PMID:1901413; IGI with SNF2 PMID:1901413; IMP PMID:3542227
- CGI121: involved in, IPI with PCC1 PMID:16874308
- STB1: involved in, IGI with SWI5 (part of positive regulation of mating type switching) PMID:9393435; IGI with SIN3 (part of positive regulation of mating type switching) PMID:9393435
- SOD1: involved in, IMP (part of cellular response to oxidative stress) PMID:24647101
- NUT2: involved in, IMP PMID:9891034
- PDR8: involved in, IMP (part of cellular response to stress; has input PDR15; has input SNG1; has input AZR1; has input YOR1) PMID:12529331
- TAF1: involved in, IDA PMID:12138208
- MED7: involved in, IMP PMID:16452140
- BUR6: involved in, IDA PMID:12237409; IMP (has input HSP12) PMID:18048413; IMP (part of cellular response to heat) PMID:18048413
- TAF3: involved in, IDA PMID:12138208
- SUT1: involved in, IMP (part of positive regulation of sterol import) PMID:19793923
- HAC1: involved in, IMP (part of endoplasmic reticulum unfolded protein response) PMID:8898193; IDA PMID:9077435; IMP PMID:9077435; IEA
- MBP1 (transcription factor MBP1): involved in, IMP (part of G1/S transition of mitotic cell cycle) PMID:8372350; IBA
- HOS1: involved in, IMP PMID:17706600
- GCR2: involved in, IMP PMID:10455229; IMP (part of regulation of glycolytic process) PMID:11333224; IMP PMID:15789351; IMP (part of regulation of glycolytic process) PMID:2247062; 2 more
- GAL3: involved in, IMP (happens during cellular response to D-galactose) PMID:3013721
- HAL9: involved in, IMP PMID:11943786; IMP PMID:9559673; IBA; IEA
- ARG81: involved in, NAS PMID:10632874
- OAF1: involved in, IMP (has input POT1; has input POX1) PMID:8972187; IBA
- SET1: involved in, IMP PMID:27325136; IEA
- YAP5: involved in, IMP (part of cellular response to iron ion) PMID:18070921; IMP PMID:18287073; IDA PMID:9372930
- UGA3: involved in, IMP (happens during cellular response to nitrogen compound) PMID:7899074; IBA
- MSN2: involved in, IGI with MSN4 (part of cellular response to salt) PMID:10652100; IGI with MSN4 (part of cellular response to hydrogen peroxide) PMID:10652100; IGI with MSN4 (part of cellular response to arsenic-containing substance) PMID:10652100; IGI with MSN4 (part of cellular response to hydrogen peroxide) PMID:11102521; 32 more
- RTG2: involved in, IDA PMID:7493987; IGI with RTG1 PMID:7493987; IMP PMID:7493987
- GLN3: involved in, IMP PMID:2153652; IMP (happens during cellular response to nitrogen compound) PMID:7568152; IBA
- ABF1: involved in, IMP PMID:15192094
- TAF12: involved in, IDA PMID:12138208
- MIG1: involved in, IGI with MIG2 PMID:9832517; IMP PMID:9832517
- GAL4: involved in, IDA PMID:3886158; IMP (happens during cellular response to D-galactose) PMID:6350827; IEA
- HAP3: involved in, IDA PMID:2832951
- SNF11: involved in, IMP PMID:17573544
- CDC28: involved in, IMP PMID:22689984
- VIR1: involved in, IEA; IBA
- CDC31: involved in, NAS PMID:31513326
- CBF1: involved in, IMP (part of positive regulation of inositol biosynthetic process) PMID:17351075; IMP (part of positive regulation of inositol biosynthetic process) PMID:20935143; IMP PMID:22696683; IMP (part of positive regulation of sulfate assimilation) PMID:7601277; 2 more
- TUP1: involved in, IMP PMID:26546823
- RAD9: involved in, IMP PMID:8670896; IBA
- SIN3: involved in, IMP PMID:11095743; IMP PMID:14737171; IMP (part of cellular response to heat; has input CTT1) PMID:20398213; IMP (part of cellular response to heat; has input ALD3) PMID:20398213; 1 more
- BAS1 (Bas1p): involved in, IDA PMID:1495962; IMP PMID:1495962; IGI with GCN4 PMID:3303332; IGI with PHO2 PMID:3303332; 1 more
- MAC1: involved in, IMP PMID:8262047; IDA PMID:9159110; IBA; IEA
- WHI2: involved in, IMP (part of cellular response to oxidative stress) PMID:12090248; IMP (part of cellular response to heat; has input CTT1) PMID:12090248; IMP (part of cellular hyperosmotic response) PMID:12090248
- SSN8: involved in, IMP (part of meiotic cell cycle) PMID:12455972; IDA PMID:14749387; IBA
- HOG1: involved in, IDA (part of cellular response to osmotic stress) PMID:12743037; IMP (has input YHR022C) PMID:23435728; IMP (has input SPS100) PMID:23435728; IMP (has input YHR140W) PMID:23435728; 5 more
- STB3: involved in, IMP (happens during cellular response to glucose stimulus) PMID:17616518
- SRB5: involved in, IDA PMID:8187178
- STP2: involved in, IMP PMID:10648791
- MIG2: involved in, IGI with MIG1 PMID:9832517; IMP PMID:9832517
- PHO23: involved in, IMP PMID:17210643; IMP (part of cellular response to heat) PMID:20398213; IMP (part of cellular response to heat; has input CTT1) PMID:20398213; IMP (part of cellular response to heat; has input ALD3) PMID:20398213
- PHO2: involved in, IMP PMID:3303332; IGI with PHO3 PMID:3915785; IGI with SWI5 PMID:7902583; IMP PMID:7902583
- TAF5: involved in, IDA PMID:12138208
- INO2: involved in, IMP (has input INO1) PMID:8125958; IDA PMID:8195172; IPI with INO4 (has input INO1) PMID:8195172
- SDS3: involved in, IMP PMID:17210643; IMP (part of cellular response to heat; has input CTT1) PMID:20398213; IMP (part of cellular response to heat; has input ALD3) PMID:20398213; IMP (part of cellular response to heat) PMID:20398213
- YAP6: involved in, IMP PMID:18287073
- PCC1 (chromatin DNA-binding EKC/KEOPS complex subunit PCC1): involved in, IMP (part of cellular response to pheromone) PMID:16874308
- ARO80: involved in, IMP (has input ARO9) PMID:10207060; IMP (has input ARO10) PMID:10207060
- GCR1: involved in, IMP PMID:10455229; IMP (part of regulation of glycolytic process) PMID:10510295; IMP (part of regulation of glycolytic process) PMID:11333224; IMP PMID:15789351; 3 more
- RTG3: involved in, IMP PMID:12393187; IDA (has input CIT2) PMID:9032238; IMP (has input CIT2) PMID:9032238; IDA PMID:9242640; 1 more
- MSS11: involved in, IDA PMID:10515942; IGI with SGD:S000000911 (part of positive regulation of invasive growth in response to glucose limitation) PMID:15466424; IGI with SGD:S000000911 (part of positive regulation of flocculation) PMID:15466424; IGI with SFL1 (part of positive regulation of invasive growth in response to glucose limitation) PMID:15466424; 8 more
- UME1: involved in, IMP PMID:17210643; IMP (part of cellular response to heat; has input CTT1) PMID:20398213; IMP (part of cellular response to heat; has input ALD3) PMID:20398213; IEA
- TAF13: involved in, IDA PMID:12138208
- BCY1: involved in, IMP (has input AMS1) PMID:26947009; IMP (part of cellular response to nitrogen starvation; has input AMS1) PMID:26947009; IMP (part of cellular response to glucose starvation) PMID:26947009
- TAF9: involved in, IDA PMID:12138208
- PDR1: involved in, IMP (part of cellular response to xenobiotic stimulus; has input PDR5) PMID:8798494; IMP (part of cellular response to xenobiotic stimulus; has input PDR15) PMID:9428726; IMP (part of cellular response to xenobiotic stimulus; has input PDR10) PMID:9428726; IBA; 1 more
- SRB7: involved in, IMP PMID:11056220
- PUT3 (Put3p): involved in, IMP PMID:2689862; IMP PMID:8846888; IEA
- DAL81: involved in, IPI with DAL82 PMID:10906145; IMP (happens during cellular response to nitrogen compound) PMID:7899074
- SWI6: involved in, IMP (part of cellular response to heat) PMID:20641022; IMP (part of G1/S transition of mitotic cell cycle) PMID:2649246; IMP (part of G1/S transition of mitotic cell cycle) PMID:3542227; IDA PMID:9719633; 2 more
- KAE1: involved in, IPI with PCC1 PMID:16874308
- NCB2: involved in, IMP (has input HSP12) PMID:18048413; IMP (part of cellular response to heat) PMID:18048413; IDA PMID:8948634
- ACA1: involved in, IDA PMID:10825197
- GIS1: involved in, IDA PMID:10835355; IMP PMID:10835355; IEA
- BUD32: involved in, IPI with PCC1 PMID:16874308
- TRA1: involved in, IMP PMID:20635087
- SUT2: involved in, IMP (part of positive regulation of sterol import) PMID:11248676
- GTR2: involved in, IDA PMID:18258182
- FKH1: involved in, IGI with FKH2 (part of G2/M transition of mitotic cell cycle) PMID:10747051; IGI with FKH2 (part of G2/M transition of mitotic cell cycle) PMID:10894548; IGI with FKH2 (part of G2/M transition of mitotic cell cycle) PMID:10959837; IGI with FKH2 (part of G2/M transition of mitotic cell cycle) PMID:11562353; 1 more
- AHC2: involved in, IDA PMID:16464826
- CKS1: involved in, IMP PMID:15629725; IDA PMID:20516216; IMP PMID:20516216
- RGT1: involved in, IDA PMID:8887670
- ARR1: involved in, IGI with YAP1 (part of cellular response to arsenic-containing substance) PMID:11527213; IMP (has input ARR3) PMID:11527213; IMP (part of cellular response to arsenic-containing substance) PMID:11527213; IGI with YAP1 (part of cellular response to arsenic-containing substance) PMID:14978214; 7 more
- TAF4: involved in, IDA PMID:12138208
- OPI1: involved in, IMP PMID:12871953
- WTM1: involved in, IDA PMID:16980392; IGI with WTM2 PMID:16980392; IMP PMID:16980392; IEA
- STP1: involved in, IMP PMID:10648791; IEA
- CAT8: involved in, IMP (part of positive regulation of gluconeogenesis) PMID:11024040; IMP (part of positive regulation of glyoxylate cycle) PMID:11024040; IMP (part of positive regulation of gluconeogenesis) PMID:7891685; IMP (part of positive regulation of gluconeogenesis) PMID:8710504; 3 more
- SKS1: involved in, IGI with SNF3 PMID:8948096
- PIP2: involved in, IMP PMID:8670793; IMP (happens during cellular response to oleic acid; has input POT1; has input POX1) PMID:8972187; IGI with OAF1 (has input PIP2) PMID:9288897; IMP (has input PIP2) PMID:9288897; 1 more
- UME6: involved in, IMP (part of meiotic cell cycle) PMID:21123654; IMP (part of positive regulation of phosphatidylserine biosynthetic process) PMID:8614637; IMP (part of positive regulation of phosphatidylcholine biosynthetic process) PMID:8614637; IMP (part of meiotic cell cycle) PMID:8618927; 1 more
- SFP1: involved in, IMP PMID:12089449; IMP PMID:9832520
- RME1: involved in, IDA (part of G1/S transition of mitotic cell cycle) PMID:11713667; IDA PMID:12006664; IMP PMID:12006664; IDA (part of positive regulation of invasive growth in response to glucose limitation) PMID:14668363; 1 more
- MED8: involved in, IMP PMID:18381891
- HDA1: involved in, IMP PMID:17706600
- RSP5: involved in, IMP PMID:11007476
- SIP3: involved in, IDA PMID:8127709
- TOG1: involved in, IMP PMID:24998441; IBA; IEA
- MGA2: involved in, IMP (part of cellular response to cobalt ion) PMID:11509659; IMP (part of cellular response to hypoxia) PMID:11509659; IMP PMID:11557770; IMP (has input OLE1) PMID:29627385; 3 more
- PSR1: involved in, IGI with PSR2 (part of cellular response to heat) PMID:12090248; IEA
- WAR1: involved in, IDA (part of cellular response to acidic pH; has input PDR12) PMID:12588995; IMP (part of cellular response to acidic pH; has input PDR12) PMID:12588995
- YTA7: involved in, IMP PMID:19683497; IDA PMID:25406467
- SRB8: involved in, IMP PMID:15601835; IBA
- SWI5: involved in, IMP (part of exit from mitosis) PMID:9017392; IMP (part of exit from mitosis) PMID:9529390; IEA
- YAP1: involved in, HMP (part of response to arsenic-containing substance) PMID:15575969
- ARP9 (Arp9p): involved in, IMP PMID:9726966
- NUP84: involved in, IMP PMID:22110603
- GAL11: involved in, IDA PMID:8187178; IMP PMID:9891034
- YAP7: involved in, ISS PMID:9372930
- TEC1: involved in, IDA (part of cellular response to stress) PMID:9036858
- GAT1: involved in, IGI with GLN3 (happens during cellular response to nitrogen compound) PMID:7568152; IMP (happens during cellular response to nitrogen compound) PMID:7568152; IBA
- HSF1: involved in, IMP (has input SSA1) PMID:27320198; IMP (has input FES1) PMID:27320198; IMP (has input MDJ1) PMID:27320198; IMP (has input HSP42) PMID:27320198; 16 more
- KAR4 (Kar4p): involved in, IMP (has input PRM2) PMID:17101777; IMP (has input KAR3) PMID:17101777
- REB1: involved in, IDA PMID:2361590
- MET28: involved in, NAS PMID:22438580; NAS PMID:9171357
- WTM2: involved in, IDA PMID:16980392; IGI with WTM1 PMID:16980392; IMP PMID:16980392; IEA
- SSN2: involved in, IMP (happens during cellular response to D-galactose) PMID:15601835; IDA PMID:8524287; IBA
- RPI1: involved in, IMP PMID:12455971
- MCM1: involved in, NAS PMID:10632874; IDA PMID:11060038; IMP PMID:12738768; IMP PMID:16278448; 10 more
- SWI1: involved in, IMP (part of cellular response to amino acid starvation) PMID:10549298; IMP PMID:1339306; IMP PMID:3542227; IMP PMID:8016655
- NUP133: involved in, IMP PMID:22110603
- TBS1: involved in, IBA; IEA
- SRB2: involved in, IDA PMID:8187178
- CAD1: involved in, IDA PMID:9372930; IGI with YAP1 (part of cellular response to stress) PMID:9372930
- VHR1 (Vhr1p): involved in, IMP PMID:16533810
- UPC2 (Upc2p): involved in, IMP PMID:11238402; IMP (part of positive regulation of ergosterol biosynthetic process) PMID:11533229; IMP (part of positive regulation of sterol import) PMID:12077145; IMP (part of positive regulation of ergosterol biosynthetic process) PMID:16055745; 2 more
- PGD1: involved in, IMP PMID:12558798
- GTS1: involved in, IMP PMID:12782635
- SIP4: involved in, IGI with ERT1 (part of positive regulation of gluconeogenesis) PMID:25123508; IMP (part of positive regulation of gluconeogenesis) PMID:9843506; IBA
- RPN4: involved in, IDA PMID:10350051; IMP PMID:10350051; HMP PMID:11027285; HMP (part of cellular response to stress) PMID:11027285; 15 more
- NDT80: involved in, IMP (happens during sporulation; has input SPC42) PMID:9660952; IMP (part of sporulation; has input CLB3) PMID:9660952; IMP (part of sporulation; has input DIT1) PMID:9660952; IMP (part of sporulation; has input SPS1) PMID:9660952; 6 more
- TAF2: involved in, IDA PMID:12138208
- CRZ1: involved in, IDA (part of positive regulation of sodium ion transport) PMID:11523797; IMP (part of cellular response to calcium ion) PMID:11523797; IMP (part of cellular response to alkaline pH) PMID:11523797; IMP (part of cellular hyperosmotic salinity response) PMID:11523797; 15 more
- MOT3: involved in, IMP PMID:11292809; IMP (has input YHR022C) PMID:23435728; IMP (has input SPS100) PMID:23435728; IMP (has input YHR140W) PMID:23435728; 2 more
- KIN28: involved in, IDA PMID:14749387
- RIM101: involved in, IMP PMID:8417990; IBA
- CYC8: involved in, IMP PMID:26546823
- HAP1: involved in, IMP PMID:2823123
- FZF1: involved in, IMP (positively regulates sulfite transmembrane transport) PMID:10870099; IMP (part of cyanamide metabolic process; has input DDI3; has input DDI2) PMID:35809138
- CTK1: involved in, NAS PMID:15047695
- NDD1: involved in, IMP (part of G2/M transition of mitotic cell cycle) PMID:10207056
- SPT8: involved in, IMP PMID:12370284
- ECM22: involved in, IGI with UPC2 (part of positive regulation of sterol import) PMID:11208779; IMP (part of positive regulation of ergosterol biosynthetic process) PMID:11533229; IMP (part of positive regulation of ergosterol biosynthetic process) PMID:16055745; IGI with UPC2 (part of positive regulation of filamentous growth of a population of unicellular organisms in response to starvation; has input ERG11; has input NCP1; has input FLO11; has input PRR2) PMID:26448198; 1 more
- MED2: involved in, IDA PMID:12468546
- SMP1: involved in, IGI with HOG1 (part of cellular response to osmotic stress) PMID:12482976; IMP (part of cellular response to osmotic stress) PMID:12482976; IEA; IBA
- BUD14: involved in, NAS PMID:15601868
- RCO1: involved in, IMP (has input IME2; has input acetate) PMID:24358376; IMP (has input IME1; has input acetate) PMID:24358376
- CSE2: involved in, IMP PMID:9891034
- ARG82: involved in, NAS PMID:10632874; IMP PMID:12828642
- POG1: involved in, IMP (part of sporulation resulting in formation of a cellular spore; has input IME1) PMID:22959267; IMP (has input CLN1) PMID:9927449; IMP (has input CLN2) PMID:9927449; IMP (part of re-entry into mitotic cell cycle after pheromone arrest) PMID:9927449
- RPM2: involved in, IDA PMID:16024791; IMP PMID:16024791
- STE12: involved in, IMP (part of cellular response to pheromone) PMID:7834739
- RTG1: involved in, IMP PMID:12393187; IDA PMID:7493987; IMP PMID:8422683
- SPT15: involved in, IDA PMID:12138208
- HAP2: involved in, IDA PMID:2832951
- ESS1: involved in, IGI with SRB2 PMID:10899126; IPI with RPO21 PMID:10899126
- IME1: involved in, IMP PMID:24269006; IDA (has input IME1) PMID:29472539; IMP (part of sporulation; has input NDT80) PMID:9660952
- TAF14: involved in, IDA PMID:12138208
- TAF11: involved in, IDA PMID:12138208
- PSR2: involved in, IGI with PSR1 (part of cellular response to heat) PMID:12090248; IEA
- CEG1: involved in, IGI with RPO21 PMID:15226422; IMP PMID:15226422
- SNF2: involved in, IMP (part of cellular response to amino acid starvation) PMID:10549298; IMP PMID:1339306; IMP PMID:17681272; IGI with SNF5 PMID:1901413; 4 more
- SFL1: involved in, IMP PMID:17594096; IMP PMID:27336723
- JHD2: involved in, IMP PMID:23123093; IMP PMID:27325136
- LYS14: involved in, IDA PMID:11952910; IMP PMID:3123231; IDA PMID:7935367; IBA
- PLP1: involved in, IMP (part of cellular response to pheromone) PMID:10749875
- INO80: involved in, IMP PMID:17681272
- RPD3: involved in, IMP PMID:15254041; IGI with MOT3 PMID:17210643; IMP PMID:17210643; IGI with HOS2 PMID:17296735; 6 more
- CST6: involved in, IDA PMID:10825197; IMP (part of cellular response to oleic acid) PMID:20395639
- THI3: involved in, IMP PMID:16194233

Genes annotated directly: involved in, IBA (26):
ASG1 BUR2 DAL80 FUN30 GCN5 GZF3 HDA3 HMS1 IRC5 ISW2 MFG1 MIT1 OAF3 RDS1 ROX1 RSC3 RSC30 SOK2 STB5 STH1 TYE7 XBP1 YAR1 YJL206C YLL054C
YLR278C

Genes annotated directly: involved in, IEA (5):
- AZF1 (Azf1p)
- FHL1 (Fhl1p)
- FPR1 (peptidylprolyl isomerase FPR1)
- RPH1 (Rph1p)
- YAP3 (Yap3p)

Complexes and other annotated entities (11):
- ARGR-MCM1 transcription regulation complex: involved in, NAS PMID:10632874
- BUD14-GLC7 phosphatase complex: involved in, NAS PMID:15601868
- Carboxy-terminal domain protein kinase complex: involved in, NAS PMID:15047695
- CBF1-MET4-MET28 sulfur metabolism transcription factor complex: involved in, NAS PMID:9171357
- General transcription factor complex TFIID: involved in, IDA PMID:12138208
- INO2-INO4 transcription activation complex: involved in, IDA PMID:8195172
- Mating-type MATalpha1-MCM1 complex: involved in, IEA
- MET4-MET28-MET31 sulfur metabolism transcription factor complex: involved in, NAS PMID:22438580
- MET4-MET28-MET32 sulfur metabolism transcription factor complex: involved in, NAS PMID:22438580
- Transcription factor TFIIA complex: involved in, IDA PMID:1546313
- TREX-2 transcription-export complex: involved in, NAS PMID:31513326

Further genes annotated to more specific terms (58):
- ASF1 (nucleosome assembly factor ASF1)
- ASH1 (DNA-binding transcription repressor ASH1)
- CAF130 (CCR4-NOT core subunit CAF130)
- CAF40 (CCR4-NOT core subunit CAF40)
- CCR4 (CCR4-NOT core exoribonuclease subunit CCR4)
- CDC36 (CCR4-NOT core subunit CDC36)
- CDC39 (CCR4-NOT core subunit CDC39)
- CDC73 (Cdc73p)
- CET1 (polynucleotide 5'-phosphatase)
- DCP2 (decapping enzyme complex catalytic subunit)
- DEF1 (DNA damage-responsive RNA polymerase-degradation factor DEF1)
- DST1 (transcription elongation factor DST1)
- EAF3 (Eaf3p)
- EAF5 (Eaf5p)
- EAF7 (Eaf7p)
- ESA1 (NuA4 histone acetyltransferase complex catalytic subunit ESA1)
- EUC1 (Euc1p)
- GAL1 (galactokinase)
- GAL80 (transcription regulator GAL80)
- GIM3 (tubulin-binding prefolding complex subunit GIM3)
- GIM5 (Gim5p)
- HMT1 (protein-arginine omega-N methyltransferase HMT1)
- IFH1 (Ifh1p)
- JHD1
- LEO1 (Paf1-complex subunit LEO1)
- MED4 (Med4p)
- MOT2 (CCR4-NOT core ubiquitin-protein ligase subunit MOT2)
- NAP1 (histone chaperone NAP1)
- NOT3 (CCR4-NOT core subunit NOT3)
- NOT5 (CCR4-NOT core subunit NOT5)
- NPL3 (mRNA-binding protein NPL3)
- NUT1 (Nut1p)
- PAF1 (Paf1p)
- PDP3 (Pdp3p)
- PFD1 (prefolding complex chaperone subunit)
- POB3 (FACT complex subunit POB3)
- POP2 (CCR4-NOT core DEDD family RNase subunit POP2)
- RPT1 (proteasome regulatory particle base subunit RPT1)
- RPT3 (proteasome regulatory particle base subunit RPT3)
- RPT4 (proteasome regulatory particle base subunit RPT4)
- RPT5 (proteasome regulatory particle base subunit RPT5)
- RPT6 (proteasome regulatory particle base subunit RPT6)
- RSC6 (Rsc6p)
- RTF1 (RNA polymerase-associated protein)
- SCH9 (serine/threonine protein kinase SCH9)
- SGF73 (deubiquitination module subunit SGF73)
- SGV1 (cyclin-dependent serine/threonine protein kinase SGV1)
- SOH1 (mediator complex subunit SOH1)
- SPT16 (chromatin-remodeling protein SPT16)
- SPT4 (transcription elongation factor SPT4)
- SPT5 (transcription elongation factor SPT5)
- SPT6 (chromatin-remodeling histone chaperone SPT6)
- TFG1 (transcription factor IIF subunit TFG1)
- VPS15 (ubiquitin-binding serine/threonine protein kinase VPS15)
- VPS34 (phosphatidylinositol 3-kinase VPS34)
- XRN1 (chromatin-binding exonuclease XRN1)
- YKE2 (tubulin-binding prefolding complex subunit YKE2)
- YNG1 (Yng1p)
